# PMC5603565-41598 2017 12087 MOESM3 ESM.xls-up And Down Regulated genes-Unnamed 6

Organism: Homo sapiens
Source: Enrichr library Rummagene signatures
Set type: gene sets mined from supplementary tables of open-access papers
Resource: https://rummagene.com/

Labelled up (275):
ABAT ACAT1 ACSL6 ACTR6 ACTR8 ACVR2A AFDN AHSA1 ANGEL2 ANKMY2 ANKRA2 ANKRD46 ANKRD55 ANO5 AP1G1 API5 ARFGAP2 ASNSD1 ATF2 ATP2A2 ATP5F1B ATXN10 BBS10 BMP7 BRPF3
BUB3 CACNG4 CAPRIN1 CCDC117 CCT7 CDKN1B CELSR3 CHKA CKAP5 CLIP4 CNOT6 COG1 COQ10A CRKL CRNKL1 CRYZL1 CSNK1G3 CSTF2 CUL3 CYC1 DCTN4 DDX1 DDX18 DDX23 DDX42
DDX55 DENND5A DNAJA2 DPY19L2 DPY19L2P1 DPY19L2P2 DRG1 DUSP12 EARS2 ECD ECSIT EIPR1 ELP3 ENDOG EPC2 ETV4 FAM184B FANCF FASTKD2 FASTKD3 FBXO28 FITM2 FKTN FLVCR1 FXR1
GATD3 GDAP1 GLDC GLRB GNE GNG2 GRAMD1B GRM8 GSPT1 GTF2H1 GTF3C3 HCFC2 HDAC4 HIP1R HMG20A HMGCR HPF1 HSDL1 HSF2 HSP90AB1 HSP90AB3P HSPA9 INSM2 INTS7 KBTBD2
KBTBD4 KIDINS220 KIF2A KLHL12 LANCL2 LARS2 LCLAT1 LETMD1 LINGO1 LMBR1 LNPK LRP4 LRP8 LRPPRC LRRN1 MAK16 MARF1 MARK1 MATCAP1 MCF2 MCPH1 MEX3B MKKS MLLT3 MMUT
MON2 MRFAP1 MRFAP1L1 MRPL35 MRPL46 MRPS25 MRPS30 MTREX MYNN MYT1 NALF1 NAP1L3 NCAM2 NDRG3 NDUFA10 NDUFAF2 NEIL2 NFYA NLGN3 NLGN4X NLGN4Y NRSN1 NUDT21 NUDT7 NUP160
OLFM4 OSBP PAK3 PARP3 PCMTD2 PDCD6 PDHX PDZD8 PGAP1 PITPNB PJA1 PLEKHA6 PLXNB3 PNMA1 PODXL2 POLR3F POU3F3 PPP1R15B PPP1R3E PRMT3 PRPF8 PRPSAP2 PSD2 PSMD10 PTCD3
PTPRN2 PTRH2 RAB2A RAB33A RAB39B RAB5B RAI1 RBM4B RGR RIC3 RMND5A RMND5B RMP64 RNF113A RNFT2 RNGTT RNPS1 ROBO1 RPRD1A RRN3 RRN3P2 RTKN SAMM50 SCRN3 SEC63
SELENOT SF3A1 SIGMAR1 SIRT3 SLC12A6 SLC17A8 SLC25A27 SLC39A6 SLC39A9 SLU7 SNRNP27 SNRPD1 SNX13 SPAST SPRED2 SPRYD4 SQLE SS18L1 ST13 ST13P4 ST13P5 STX16 SUB1 SUCLG1 SUPT7L
TACC2 TCEAL1 TDRKH TERF2 TET1 TFCP2 THAP2 TMEM135 TMEM18 TMEM41B TMEM9B TMPRSS5 TMX2 TOMM20 TOMM22 TRIM68 TRPC3 TRUB1 TSG101 TSPAN13 TUBGCP5 TXNDC16 UBA5 UBQLN2 UQCRC2
USE1 USP30 USP37 USP47 VDAC3 VKORC1L1 VMA22 VSTM2A WDR89 XRCC5 YAF2 YEATS4 YIPF6 YPEL4 ZC3H6 ZDHHC17 ZFR2 ZMIZ1 ZNF268 ZNF484 ZNF512 ZNF557 ZNF558 ZNF654 ZNF880

Study: PMC5603565
